# mitophagy: decreased

Organism: Saccharomyces cerevisiae S288C
Source: Saccharomyces Genome Database phenotype annotations

A form of autophagy selective for mitochondria that occurs in response to starvation, damage or during a shift in environmental conditions. The process can be further subdivided into micromitophagy, the engulfment of a cluster of mitochondria at the vacuole surface, and macromitophagy, the sequestration of individual mitochondria by a double-membrane vesicle, followed by fusion with the vacuole.

Genes whose perturbation gives this phenotype (105):
- ATG4 (cysteine protease ATG4): null, classical genetics, mitophagy detected by accumulation of GFP-tagged mitochondrial Om45 protein in the vacuole PMID:19793921
- STT4 (1-phosphatidylinositol 4-kinase STT4): conditional, classical genetics, elevated temperature (37°C), mitophagy assayed by delivery of mitochondrial OM45p to the vacuole PMID:22977244
- MDM10 (Mdm10p): null, classical genetics, mitophagy is severely decreased PMID:24530295; null, systematic mutation set, mitophagy induced by starvation PMID:24530295
- MDV1 (Mdv1p): null, classical genetics PMID:23810512
- NFT1 (putative multidrug transporter NFT1): null, classical genetics, growth on lactate carbon source to post-log phase, severe decrease PMID:19793921
- YIL165C (uncharacterized protein): null, classical genetics, mitophagy detected by accumulation of GFP-tagged mitochondrial Idh1p in the vacuole; severe decrease PMID:19793921
- SHE1 (She1p): null, systematic mutation set, mitophagy induced by starvation PMID:24530295
- AIM26 (Aim26p): null, classical genetics, mitophagy defects observed using three different assays in either S288C or SEY6210 background PMID:19793921; null, systematic mutation set, growth on lactate carbon source to post-log phase, slight decrease PMID:19793921
- FZO1 (mitofusin): null, classical genetics, twofold decrease PMID:30298458
- MRPL13 (mitochondrial 54S ribosomal protein mL50 MRPL13): null, systematic mutation set, mitophagy induced by starvation PMID:24530295
- ATG10 (E2-like conjugating enzyme): null, classical genetics, mitophagy detected by accumulation of GFP-tagged mitochondrial Om45 protein in the vacuole PMID:19793921; null, systematic mutation set, mitophagy induced by starvation PMID:24530295
- ATG31 (Atg31p): null, classical genetics, mitophagy detected by accumulation of GFP-tagged mitochondrial Om45 protein in the vacuole PMID:19793921; null, classical genetics PMID:23660403
- YPR099C (uncharacterized protein): null, systematic mutation set, mitophagy induced by starvation PMID:24530295
- MTG2 (putative GTPase MTG2): null, systematic mutation set, mitophagy induced by starvation PMID:24530295
- MDM34 (ERMES complex subunit MDM34): null, classical genetics, mitophagy is severely decreased PMID:24530295
- DNM1 (dynamin-related GTPase DNM1): null, classical genetics, mitophagy defects observed using three different assays in either S288C or SEY6210 background PMID:19793921; null, classical genetics PMID:23810512; null, classical genetics, nitrogen starvation, slight decrease in mitophagy induced by nitrogen-starvation and by continuous culture in YPL, media  PMID:41530540
- BUB1 (protein kinase BUB1): null, classical genetics, growth on lactate carbon source to post-log phase, severe decrease PMID:19793921; null, classical genetics, mitophagy defects observed using three different assays in either S288C or SEY6210 background PMID:19793921
- PEP12 (SNAP receptor PEP12): null, systematic mutation set, mitophagy induced by starvation PMID:24530295
- ATG12 (Atg12p): null, classical genetics, mitophagy detected by accumulation of GFP-tagged mitochondrial Om45 protein in the vacuole PMID:19793921
- ATG32 (mitophagy protein ATG32): null, classical genetics, cells cultured to post-log phase in nonfermentable carbon so, post-log phase mitophagy significantly reduced PMID:21576396; null, classical genetics PMID:23810512
- MRPS17 (mitochondrial 37S ribosomal protein uS17m MRPS17): null, systematic mutation set, mitophagy induced by starvation PMID:24530295
- PSD2 (phosphatidylserine decarboxylase 2): null, classical genetics PMID:30510114
- SLT2 (mitogen-activated serine/threonine-protein kinase SLT2): null, classical genetics, cells cultured to post-log phase in nonfermentable carbon so, post-log phase mitophagy significantly reduced PMID:21576396; null, classical genetics, nitrogen starvation in presence of glucose, severe decrease in mitoPho8delta60 activity PMID:21576396; null, classical genetics, nitrogen starvation in presence of glucose, severely blocked PMID:21576396
- PSD1 (phosphatidylserine decarboxylase 1): null, classical genetics, nitrogen starvation PMID:30510114
- ATG17 (protein kinase regulatory subunit ATG17): null, classical genetics, mitophagy detected by accumulation of GFP-tagged mitochondrial Om45 protein in the vacuole PMID:19793921; null, classical genetics PMID:23660403
- ATG13 (serine/threonine protein kinase regulatory subunit ATG13): null, classical genetics PMID:23660403
- NEM1 (Nem1-Spo7 phosphatase catalytic subunit NEM1): null, classical genetics, nonfermentable carbon source | stationary phase, decrease in the processing of mito-DHFR-mCherry, a measure of mitophagic activity PMID:29305265
- ATG20 (Atg20p): null, classical genetics, mitophagy detected by accumulation of GFP-tagged mitochondrial Om45 protein in the vacuole PMID:19793921
- HUR1 (Hur1p): null, classical genetics, growth on lactate carbon source to post-log phase, severe decrease PMID:19793921; null, classical genetics, mitophagy defects observed using two different assays in either S288C or SEY6210 background PMID:19793921
- IRC14 (Dubious open reading frame; unlikely to encode a functional protein, based on available experimental and comparative sequence data; partially overlaps the verified gene YOR136W; null mutant displays increased levels of spontaneous Rad52 foci): null, systematic mutation set, mitophagy induced by starvation PMID:24530295
- SSK1 (mitogen-activated protein kinase kinase kinase SSK1): null, classical genetics, nitrogen starvation in presence of glucose, partial block PMID:21576396
- TPS2 (trehalose-phosphatase TPS2): null, classical genetics, glucose-containing nitrogen starvation media, defect in mitophagy, measured as a reduction in the processing of Om45-GFP under nitrogen starvation PMID:32240040
- SNX4 (Snx4p): null, classical genetics, mitophagy detected by accumulation of GFP-tagged mitochondrial Om45 protein in the vacuole PMID:19793921
- ATG16 (Atg16p): null, classical genetics, mitophagy detected by accumulation of GFP-tagged mitochondrial Om45 protein in the vacuole PMID:19793921
- STP2 (Stp2p): null, systematic mutation set, mitophagy induced by starvation PMID:24530295
- RPL13B (60S ribosomal protein eL13 RPL13B): null, classical genetics, mitophagy defects observed using three different assays in either S288C or SEY6210 background PMID:19793921; null, systematic mutation set, growth on lactate carbon source to post-log phase, slight decrease PMID:19793921
- ARG82 (inositol polyphosphate multikinase): null, classical genetics, growth on lactate carbon source to post-log phase, severe decrease PMID:19793921
- MAK10 (Mak10p): null, classical genetics, mitophagy defects observed using three different assays in either S288C or SEY6210 background PMID:19793921; null, systematic mutation set, growth on lactate carbon source to post-log phase, slight decrease PMID:19793921
- ATG9 (autophagy protein ATG9): null, classical genetics, mitophagy detected by accumulation of GFP-tagged mitochondrial Om45 protein in the vacuole PMID:19793921
- ATG21 (Atg21p): null, classical genetics, mitophagy detected by accumulation of GFP-tagged mitochondrial Om45 protein in the vacuole PMID:19793921
- AEP1 (Aep1p): null, systematic mutation set, mitophagy induced by starvation PMID:24530295
- MRPL19 (mitochondrial 54S ribosomal protein uL11m MRPL19): null, systematic mutation set, mitophagy induced by starvation PMID:24530295
- ATG33 (Atg33p): null, classical genetics PMID:19793921; null, classical genetics, mitophagy defects observed using three different assays in either S288C or SEY6210 background PMID:19793921; null, classical genetics, rapamycin-induced mitophagy PMID:23910823
- MFI2 (Mfi2p): null, classical genetics, nitrogen starvation, slight decrease in mitophagy induced by nitrogen-starvation and by continuous culture in YPL, media  PMID:41530540
- MHR1 (mitochondrial 54S ribosomal protein mL67 MHR1): null, systematic mutation set, mitophagy induced by starvation PMID:24530295
- IMP2 (endopeptidase catalytic subunit): null, systematic mutation set, mitophagy induced by starvation PMID:24530295
- HOG1 (mitogen-activated protein kinase HOG1): null, classical genetics, cells cultured to post-log phase in nonfermentable carbon so, post-log phase mitophagy significantly reduced PMID:21576396; null, classical genetics, nitrogen starvation in presence of glucose PMID:21576396
- ARD1 (peptide alpha-N-acetyltransferase complex A subunit ARD1): null, classical genetics, nonfermentable carbon source, NatA enzymatic activity is critical for mitophagy in glycerol grown cells PMID:26296886; null, classical genetics, nitrogen starvation, mitophagy is suppressed during nitrogen starvation, where it is normally induced PMID:26296886; null, classical genetics, nonfermentable carbon source, mitophagy is markedly suppressed in glycerol grown cells PMID:26296886
- MDM12 (ERMES complex subunit MDM12): null, classical genetics, mitophagy is severely decreased PMID:24530295; null, systematic mutation set, mitophagy induced by starvation PMID:24530295
- KGD2 (dihydrolipoyl transsuccinylase): null, systematic mutation set, mitophagy induced by starvation PMID:24530295
- PBS2 (mitogen-activated protein kinase kinase PBS2): null, classical genetics, nitrogen starvation in presence of glucose PMID:21576396
- YDR010C (uncharacterized protein): null, systematic mutation set, mitophagy induced by starvation PMID:24530295
- FIS1 (Fis1p): null, classical genetics PMID:23810512
- MMM1 (ERMES complex subunit MMM1): null, classical genetics, mitophagy is severely decreased PMID:24530295; null, systematic mutation set, mitophagy induced by starvation PMID:24530295
- YBL036C (pyridoxal phosphate homeostasis protein): null, systematic mutation set, mitophagy induced by starvation PMID:24530295
- ATG8 (ubiquitin-like protein ATG8): null, classical genetics, mitophagy detected by accumulation of GFP-tagged mitochondrial Om45 protein in the vacuole PMID:19793921
- UBI4 (ubiquitin): null, classical genetics, reduction in mitophagy after rapamycin treatment, nitrogen starvation or stationary phase, using bot PMID:40992376; reduction of function, classical genetics, reduction in mitophagy after rapamycin treatment, using an mt-DHFR-GFP based assay, implicating CxUb PMID:40992376; reduction of function, classical genetics, conjugation-deficient variant displays a reduction in mitophagy after rapamycin treatment, using an  PMID:40992376; 1 more
- ATG11 (autophagy protein ATG11): null, classical genetics, mitophagy detected by accumulation of GFP-tagged mitochondrial Om45 protein in the vacuole PMID:19793921
- NAT1 (peptide alpha-N-acetyltransferase complex A subunit NAT1): null, classical genetics, nitrogen starvation, mitophagy is suppressed during nitrogen starvation, where it is normally induced PMID:26296886; null, classical genetics, nonfermentable carbon source, mitophagy is markedly suppressed in glycerol grown cells PMID:26296886
- MRPS28 (mitochondrial 37S ribosomal protein uS15m MRPS28): null, systematic mutation set, mitophagy induced by starvation PMID:24530295
- HAP3 (Hap3p): null, systematic mutation set, mitophagy induced by starvation PMID:24530295
- TDA3 (Tda3p): null, systematic mutation set, mitophagy induced by starvation PMID:24530295
- ATG3 (Atg3p): null, classical genetics, mitophagy detected by accumulation of GFP-tagged mitochondrial Om45 protein in the vacuole PMID:19793921
- YLR365W (uncharacterized protein): null, systematic mutation set, growth on lactate carbon source to post-log phase, slight decrease PMID:19793921
- ATG7 (Atg7p): null, classical genetics, mitophagy detected by accumulation of GFP-tagged mitochondrial Om45 protein in the vacuole PMID:19793921
- TPS1 (alpha,alpha-trehalose-phosphate synthase (UDP-forming) TPS1): null, classical genetics, glucose-containing nitrogen starvation media, defect in mitophagy, measured as a reduction in the processing of Om45-GFP under nitrogen starvation PMID:32240040
- PMR1 (Ca(2+)/Mn(2+)-transporting P-type ATPase PMR1): null, classical genetics, mitophagy defects observed using two different assays in either S288C or SEY6210 background PMID:19793921
- APN2 (DNA-(apurinic or apyrimidinic site) lyase APN2): null, systematic mutation set, mitophagy induced by starvation PMID:24530295
- MRPL9 (mitochondrial 54S ribosomal protein uL3m MRPL9): null, systematic mutation set, mitophagy induced by starvation PMID:24530295
- YBL062W: null, systematic mutation set, mitophagy induced by starvation PMID:24530295
- CRD1 (cardiolipin synthase): null, classical genetics, mitophagy assayed by release of free GFP from Idh1-GFP reporter PMID:28062576
- MRPL23 (mitochondrial 54S ribosomal protein uL13m MRPL23): null, systematic mutation set, mitophagy induced by starvation PMID:24530295
- YOR019W (uncharacterized protein): null, classical genetics, growth on lactate carbon source to post-log phase, severe decrease PMID:19793921; null, classical genetics, mitophagy defects observed using three different assays in either S288C or SEY6210 background PMID:19793921
- PET112 (glutamyl-tRNA(Gln) amidotransferase subunit PET112): null, systematic mutation set, mitophagy induced by starvation PMID:24530295
- SLG1 (Slg1p): null, classical genetics, nitrogen starvation in presence of glucose, partial block PMID:21576396
- YGL218W: null, systematic mutation set, mitophagy induced by starvation PMID:24530295
- MRPS16 (mitochondrial 37S ribosomal protein bS16m MRPS16): null, systematic mutation set, mitophagy induced by starvation PMID:24530295
- UTH1 (SUN family protein UTH1): null, classical genetics, nitrogen starvation PMID:15247238
- EGD1 (Egd1p): null, classical genetics, growth on lactate carbon source to post-log phase, severe decrease PMID:19793921; null, classical genetics, glycerol-containing, strong reduction in respiration-induced mitophagy compared to wt in glycerol grown cells at 72 hours PMID:38177147
- PKC1 (protein kinase C): conditional, classical genetics, nitrogen starvation | elevated temperature (35°C), substantially reduced relative to wild-type at the 35 deg C; also observed for pkc1-2, pkc1-3, and p PMID:21576396
- MDM31 (Mdm31p): null, systematic mutation set, mitophagy induced by starvation PMID:24530295
- MSS4 (1-phosphatidylinositol-4-phosphate 5-kinase): conditional, classical genetics, elevated temperature (37°C), mitophagy assayed by delivery of mitochondrial OM45p to the vacuole PMID:22977244
- BUR2 (Bur2p): null, systematic mutation set, mitophagy induced by starvation PMID:24530295
- PIL1 (lipid-binding protein PIL1): null, classical genetics, nitrogen starvation, significant decrease in the amount of free GFP generated in a Su9-DHFR-GFP processing assay PMID:36162502
- ATG5 (Atg5p): null, classical genetics, mitophagy detected by accumulation of GFP-tagged mitochondrial Om45 protein in the vacuole PMID:19793921
- PTC7 (type 2C protein phosphatase PTC7): null, classical genetics, nitrogen deprived, absence of porin degradation, an indicator of defective mitophagy, in the null mutant after nitrogen PMID:28357388
- MRPL27 (mitochondrial 54S ribosomal protein mL41 MRPL27): null, systematic mutation set, mitophagy induced by starvation PMID:24530295
- PIK1 (1-phosphatidylinositol 4-kinase): conditional, classical genetics, elevated temperature (37°C), mitophagy assayed by delivery of mitochondrial OM45p to the vacuole PMID:22977244
- VPS36 (ESCRT-II subunit protein VPS36): null, classical genetics, growth on lactate carbon source to post-log phase, severe decrease PMID:19793921
- MFM1 (Mfm1p): null, classical genetics, growth on lactate carbon source to post-log phase, severe decrease PMID:19793921
- RRG8 (Rrg8p): null, systematic mutation set, mitophagy induced by starvation PMID:24530295
- ATG44 (mitofissin): null, classical genetics PMID:37192628
- MSS2 (Mss2p): null, systematic mutation set, mitophagy induced by starvation PMID:24530295
- FMC1 (Fmc1p): null, classical genetics, mitophagy defects observed using three different assays in either S288C or SEY6210 background PMID:19793921
- SPO7 (Nem1-Spo7 phosphatase regulatory subunit SPO7): null, classical genetics, nonfermentable carbon source | stationary phase, decrease in the processing of mito-DHFR-mCherry, a measure of mitophagic activity PMID:29305265
- BCK1 (mitogen-activated protein kinase kinase kinase BCK1): null, classical genetics, growth on lactate carbon source to post-log phase, severe decrease PMID:19793921; null, classical genetics, mitophagy defects observed using three different assays in either S288C or SEY6210 background PMID:19793921; null, classical genetics, nitrogen starvation in presence of glucose, severe decrease in mitoPho8delta60 activity PMID:21576396; 1 more
- RRF1 (Rrf1p): null, systematic mutation set, mitophagy induced by starvation PMID:24530295
- ATP12 (ATP synthase complex assembly protein ATP12): null, systematic mutation set, mitophagy induced by starvation PMID:24530295
- ARF1 (Arf family GTPase ARF1): null, systematic mutation set, mitophagy induced by starvation PMID:24530295
- SLM5 (asparagine--tRNA ligase SLM5): null, systematic mutation set, mitophagy induced by starvation PMID:24530295
- ATG29 (Atg29p): null, classical genetics, mitophagy detected by accumulation of GFP-tagged mitochondrial Om45 protein in the vacuole PMID:19793921; null, classical genetics PMID:23660403
- YPR146C: null, classical genetics, growth on lactate carbon source to post-log phase, severe decrease PMID:19793921
- EGD2 (Egd2p): null, classical genetics, glycerol-containing, partial reduction in respiration-induced mitophagy compared to wt in glycerol grown cells at 72 hour PMID:38177147
- VPS16 (tethering complex subunit VPS16): null, systematic mutation set, mitophagy induced by starvation PMID:24530295
- ATG2 (Atg2p): null, classical genetics, mitophagy detected by accumulation of GFP-tagged mitochondrial Om45 protein in the vacuole PMID:19793921

Further genes annotated to more specific terms (3):
- WHI2 (Whi2p)
- SSE1 (adenyl-nucleotide exchange factor SSE1)
- CDC14 (phosphoprotein phosphatase CDC14)

Child terms with annotated genes: mitophagy: decreased (sirolimus) (2); mitophagy: decreased (ginsenoside Rg1) (1)
